# FOXJ3 (forkhead box J3)

Organism: Homo sapiens
Source: ChEA3 tissue library, lung
Content: genes co-expressed with the factor in samples of this tissue

Co-expressed genes (300):
MYSM1, RBM33, SRRM1, PAXBP1, KHDC4, PRP4K, SON, DIDO1, HNRNPA2B1, TCERG1, RP11-22B23.1, SMG5, RBM39, FNBP4, RBM15, SRSF10, LRPPRC, WDR70, UBR4, REV1, DCAF8, ZNF740, PPP6R3, PRPF38B, HNRNPU,
RTEL1, SP3, DDX12P, AC093838.4, SART3, POLR2A, NUFIP2, EML4, MAP4K3, SAFB, RBM19, ASXL2, GPHN, CCNT2, TAF2, MSH2, PKN2, EZH2, LUC7L3, RAD54L, KCNC3, EXOSC10, RBM25, USP36, RRP7BP,
RALGAPB, PTCD3, PUM1, SCAF8, ZNF142, RCC1, PITX3, PRKDC, CEP85, AURKB, HOXD11, SCAF4, PUS7, MYBBP1A, ATXN7L2, RP11-474G23.1, DHX37, SNRNP200, DCAF1, ZNF767P, KIF4B, SFPQ, GPBP1L1, CTB-60B18.22, DAP3,
ACAD9, CHTF18, IFT80, CTPS1, OR10AE3P, HAPLN2, PRPF3, SINHCAF, BRME1, RP11-49P4.7, WDR33, HNRNPC, RPRD1B, PNN, HP1BP3, DNAJC11, NOP2, TRIM37, BDP1, AC005307.3, NUP98, RNF169, CHD6, ZNF398, RNGTT,
TROAP, DDX11, KMT5B, RANBP2, DROSHA, ZKSCAN8, CTD-2139B15.1, MAP3K14, RP11-109L13.5, PIBF1, CALR3, DDX27, NASP, VAX2, RP11-475E11.9, ZNF280C, RAD51AP1, FAM193A, LARP4, FARP2, MLLT10, H2BC13, SRBD1, PRPF40A, WDR4,
FANCA, ANKHD1, SS18, ANKRD17, ITFG2, PPIG, AC006486.9, MARCHF7, CLK2, BOLA2P1, USP21, SF3B1, GATAD2B, MTATP6P19, AC145212.1, KDM2A, PMS2P1, SMG7, DDX46, GJB7, ZNF852, SACK1D, PMS2, DDX31, AC141586.5,
LRP6, CDK11A, TRPC4AP, ALMS1, RFC5, IGHMBP2, GBX2, SRSF2, RP5-862P8.3, ATR, PRRC2A, AJM1, CHD8, OR8B9P, EMSY, DDN, WRN, YTHDC1, SRPK1, SULT4A1, BRD8, PHF20, H3C8, SRSF1, FAF1,
XPO4, FUBP1, CDCA3, U2SURP, PHF8, NUP155, ZNF384, RPTOR, RPS6KB2, AF131216.1, AC006538.4, TPR, GARIN5A, THOC2, PRRC2C, SPIDR, PPAN, ATL2, ZNRF2P3, GCFC2, CEP128, NCAPD3, ZBTB11, THRAP3, SLC25A36,
H2AC10P, RBM26, NUP214, UNCX, THADA, PPAT, SOCS4, NUP205, ZFR, BUB1, TTC21B, SLC4A7, CDCA8, PANK4, HJURP, INPP4A, FZR1, DCUN1D4, TOP3B, MKLN1, POLR2B, IQGAP3, RLF, DHX15, BTAF1,
KCTD13, CDK8, TRAPPC10, NCOR1, SYNCRIP, ZRANB2, KMT2A, ADGRF3, SPTAN1, H1-0, INCENP, MYO19, POLA1, PPP2R5E, ZZZ3, CROCCP2, WDR3, VSIG8, LUC7L2, H2AC3P, MED1, LNP1, SYCP2L, MECR, UBR5,
HOXD9, PCNT, CDCA2, IQGAP1, RP11-33B1.1, GGA3, NOM1, NEMP1, ANKRD63, POLR3B, EXOC4, RINT1, H2AC11, CIP2A, ANP32E, TTLL4, CDK11B, ANKRD13C, EXOC6B, KLF2P3, FAM117A, DNMT1, NEU3, CEP164, RNF31,
KIFC1, POLR1B, CCDC142, LRCH4, DNAH14, MSH6, RP1-169K13.3, NR2C1, NUCLEOLIN, CT62, EDRF1, NUP43, UPF3B, TAF15, H2BC7, FXR1, DDX20, TRMT11, DHDDS, NUP153, KCNK15, PREPL, CREBZF, ATF2, TXLNG
